# Hyperinsulinism due to INSR deficiency

Organism: Homo sapiens
Source: Orphanet rare diseases and associated genes

A rare autosomal dominant form of familial hyperinsulinism characterized clinically by postprandial hypoglycemia, fasting hyperinsulinemia, and an elevated serum insulin-to-C peptide ratio, and a variable age of onset.

Associated genes (1):
- INSR (insulin receptor): disease-causing germline mutation(s), PMID:15161766

Identifier: ORPHA:263458
Parent terms: is a Familial hyperinsulinism
